Sialidosis type I
Homo sapiens, Enrichr library Rare Diseases AutoRIF ARCHS4 Predictions

Set type: genes associated with a disease
Resource: https://amp.pharm.mssm.edu/geneshot/

Genes (200):
ABCD1, ACP2, ACP5, ADAP2, AMPD3, ANXA11, AP5B1, ARAP1, ARHGAP31, ARHGEF11, ARHGEF2, ASAH1, BCL3, C1QA, C1QC, C3AR1, C5AR1, CAPG, CCR1, CCR5, CD14, CD163, CD4, CD63, CD68,
CD84, CEBPB, CH507-9B2.1, CHMP4B, CHST11, CLCN7, CMKLR1, CREG1, CSF1R, CTSA, CTSB, CTSD, CTSH, CTSL, CTSS, CTSZ, CXCL16, CYBB, CYFIP1, CYP27A1, DNM2, DRAM1, EHBP1L1, EHD1, ELF4,
EMILIN2, ENG, FAM20C, FCER1G, FCGRT, FERMT3, FLVCR2, FOLR2, FOSL2, FPR3, FTH1, FTL, FUCA1, FURIN, GAA, GAK, GBA1, GM2A, GNAI2, GNS, GPNMB, GPR84, GRINA, GRN, HCK,
HEXA, HEXB, HK3, HMOX1, ICAM1, IFI30, IFNGR2, IGF2R, IL13RA1, IRF5, ITGAX, KCNK13, KCNQ1, LACC1, LACTB, LAMP1, LGALS9, LGMN, LHFPL2, LILRB2, LILRB4, LILRB5, LRP10, MAN2B1, MAPKAPK2,
METRNL, MGAT1, MMP14, MMP19, MMP9, MOB3C, MSC, MVP, MYO9B, NAGLU, NCF2, NFKB2, NFKBIE, NINJ1, NPC2, NPL, NR1H3, NUCB1, OGFR, OSCAR, PACSIN2, PFKFB3, PI4K2A, PIK3AP1, PIK3R5,
PILRA, PKD2L1, PLA2G7, PLAUR, PLEKHM2, PLEKHO2, PLXND1, PNPLA6, PPARD, PRKCD, PSAP, RAB20, RAB35, RAB5C, RAB7B, RAPGEF1, RELB, RNASE1, RNF19B, SBNO2, SDF4, SIGLEC1, SIGLEC9, SIRPA, SLAMF8,
SLC15A3, SLC16A3, SLC36A1, SLC37A2, SLC43A2, SLC49A3, SLC7A7, SLCO2B1, SPHK1, SPI1, SPSB1, SQOR, SQSTM1, SRC, SRXN1, STAB1, STAT6, STK40, TBC1D2, TBC1D2B, TCIRG1, TEP1, TGOLN2, TICAM1, TLN1,
TLR2, TMBIM1, TMEM127, TMEM51, TNFAIP2, TNFRSF14, TNFRSF1B, TNIP1, TNS3, TOM1, TPCN1, TPP1, TREM2, TRIM25, TRPM2, TYMP, TYROBP, UAP1L1, UNC93B1, VASP, VSIG4, WDR1, WDR81, ZC3H12A, ZDHHC5
